Organism: Homo sapiens
Source: Harmonizome dataset GO Biological Process Annotations 2023
Set type: biological process
Association: gene-biological process associations from curated gene annotations
Measurement: association by literature curation

Genes (123):
- AP2A2 (adaptor related protein complex 2 subunit alpha 2)
- PI4KB (phosphatidylinositol 4-kinase beta)
- FCGR2B (Fc gamma receptor IIb)
- CTTN (cortactin)
- AP1S1 (adaptor related protein complex 1 subunit sigma 1)
- AP2B1 (adaptor related protein complex 2 subunit beta 1)
- GRK4 (G protein-coupled receptor kinase 4)
- SCARF1 (scavenger receptor class F member 1)
- GAK (cyclin G associated kinase)
- NLGN3 (neuroligin 3)
- LMBR1L (limb development membrane protein 1 like)
- CALCRL (calcitonin receptor like receptor)
- MARCO (macrophage receptor with collagenous structure)
- DNAJC6 (DnaJ heat shock protein family (Hsp40) member C6)
- CXCL16 (C-X-C motif chemokine ligand 16)
- CLTCL1 (clathrin heavy chain like 1)
- TPCN2 (two pore segment channel 2)
- SORL1 (sortilin related receptor 1)
- ADM (adrenomedullin)
- CLTC (clathrin heavy chain)
- CUBN (cubilin)
- ARRB2 (arrestin beta 2)
- CLTA (clathrin light chain A)
- OCRL (OCRL inositol polyphosphate-5-phosphatase)
- PDLIM7 (PDZ and LIM domain 7)
- ABCD1 (ATP binding cassette subfamily D member 1)
- CLEC4M (C-type lectin domain family 4 member M)
- ASGR1 (asialoglycoprotein receptor 1)
- FOLR1 (folate receptor alpha)
- DNM3 (dynamin 3)
- CD81 (CD81 molecule)
- CLN3 (CLN3 lysosomal/endosomal transmembrane protein, battenin)
- ADRB2 (adrenoceptor beta 2)
- NEDD4 (NEDD4 E3 ubiquitin protein ligase)
- HGS (hepatocyte growth factor-regulated tyrosine kinase substrate)
- LMBRD1 (LMBR1 domain containing 1)
- SNX1 (sorting nexin 1)
- INSR (insulin receptor)
- GRK2 (G protein-coupled receptor kinase 2)
- DNAJC13 (DnaJ heat shock protein family (Hsp40) member C13)
- LILRB4 (leukocyte immunoglobulin like receptor B4)
- CD36 (CD36 molecule (CD36 blood group))
- CXCL8 (C-X-C motif chemokine ligand 8)
- FCHO1 (FCH and mu domain containing endocytic adaptor 1)
- STAB2 (stabilin 2)
- RAMP3 (receptor activity modifying protein 3)
- CXCR2 (C-X-C motif chemokine receptor 2)
- MICALL1 (MICAL like 1)
- CANX (calnexin)
- CAV2 (caveolin 2)
- LRP1 (LDL receptor related protein 1)
- TFRC (transferrin receptor)
- CTSL (cathepsin L)
- CLTB (clathrin light chain B)
- ENTREP1 (endosomal transmembrane epsin interactor 1)
- RNASEK (ribonuclease K)
- RAMP1 (receptor activity modifying protein 1)
- PPT1 (palmitoyl-protein thioesterase 1)
- ACKR3 (atypical chemokine receptor 3)
- ITGB2 (integrin subunit beta 2)
- MRC1 (mannose receptor C-type 1)
- SFTPD (surfactant protein D)
- PICALM (phosphatidylinositol binding clathrin assembly protein)
- RALA (RAS like proto-oncogene A)
- FCHSD2 (FCH and double SH3 domains 2)
- SNX9 (sorting nexin 9)
- HSPG2 (heparan sulfate proteoglycan 2)
- CD9 (CD9 molecule)
- MAGI2 (membrane associated guanylate kinase, WW and PDZ domain containing 2)
- ARHGAP27 (Rho GTPase activating protein 27)
- AP2S1 (adaptor related protein complex 2 subunit sigma 1)
- GRK3 (G protein-coupled receptor kinase 3)
- LDLRAD3 (low density lipoprotein receptor class A domain containing 3)
- LRP6 (LDL receptor related protein 6)
- LILRB1 (leukocyte immunoglobulin like receptor B1)
- DNM1 (dynamin 1)
- SYK (spleen associated tyrosine kinase)
- LRP2 (LDL receptor related protein 2)
- IGF2R (insulin like growth factor 2 receptor)
- RAMP2 (receptor activity modifying protein 2)
- DLL1 (delta like canonical Notch ligand 1)
- ACE2 (angiotensin converting enzyme 2)
- FNBP1L (formin binding protein 1 like)
- AP2A1 (adaptor related protein complex 2 subunit alpha 1)
- RABEPK (Rab9 effector protein with kelch motifs)
- VLDLR (very low density lipoprotein receptor)
- ITGB1 (integrin subunit beta 1)
- EPS15 (epidermal growth factor receptor pathway substrate 15)
- MSR1 (macrophage scavenger receptor 1)
- PIKFYVE (phosphoinositide kinase, FYVE-type zinc finger containing)
- TFR2 (transferrin receptor 2)
- SNCA (synuclein alpha)
- LDLR (low density lipoprotein receptor)
- LRP1B (LDL receptor related protein 1B)
- APOE (apolipoprotein E)
- PIP5K1C (phosphatidylinositol-4-phosphate 5-kinase type 1 gamma)
- STAB1 (stabilin 1)
- RAB31 (RAB31, member RAS oncogene family)
- RALB (RAS like proto-oncogene B)
- SNAP91 (synaptosome associated protein 91)
- HIP1R (huntingtin interacting protein 1 related)
- STON1 (stonin 1)
- WASF1 (WASP family member 1)
- SCARB2 (scavenger receptor class B member 2)
- GRB2 (growth factor receptor bound protein 2)
- AP2M1 (adaptor related protein complex 2 subunit mu 1)
- TMEM108 (transmembrane protein 108)
- DAB2 (DAB adaptor protein 2)
- LDLRAP1 (low density lipoprotein receptor adaptor protein 1)
- STON2 (stonin 2)
- CXCR1 (C-X-C motif chemokine receptor 1)
- DNM2 (dynamin 2)
- GPR107 (G protein-coupled receptor 107)
- ADRB3 (adrenoceptor beta 3)
- FCHO2 (FCH and mu domain containing endocytic adaptor 2)
- ITCH (itchy E3 ubiquitin protein ligase)
- CLEC9A (C-type lectin domain containing 9A)
- M6PR (mannose-6-phosphate receptor, cation dependent)
- DPP4 (dipeptidyl peptidase 4)
- FCER1G (Fc epsilon receptor Ig)
- CAV1 (caveolin 1)
- ITGAM (integrin subunit alpha M)
- LRP3 (LDL receptor related protein 3)

Gene list: receptor-mediated endocytosis
An endocytosis process in which cell surface receptors ensure specificity of transport. A specific receptor on the cell surface binds tightly to the extracellular macromolecule (the ligand) that it recognizes; the plasma-membrane region containing the receptor-ligand complex then undergoes endocytosis, forming a transport vesicle containing the receptor-ligand complex and excluding most other plasma-membrane proteins. Receptor-mediated endocytosis generally occurs via clathrin-coated pits and vesicles. (Gene Ontology, GO_0006898)
Link: http://amigo.geneontology.org/amigo/term/GO_0006898
